# autosomal recessive nonsyndromic deafness 108

Organism: Homo sapiens
Source: Alliance of Genome Resources disease annotations
Evidence codes: IAGP association of genotype and phenotype

An autosomal recessive nonsyndromic deafness that has material basis in homozygous mutation in the ROR1 gene on chromosome 1p31.

Associated genes (1):
- ROR1 (ROR family WNT receptor 1): implicated, IAGP

Identifier: DOID:0080263
Synonyms: autosomal recessive deafness 108; DFNB108; HEARING LOSS, AUTOSOMAL RECESSIVE 108; ROR1-RELATED CONDITION
Parent terms: is a autosomal recessive nonsyndromic deafness
